Organism: Escherichia coli K-12
Source: Gene Ontology annotations
Aspect: molecular function
Evidence codes: IEA electronic annotation

Genes annotated directly (1):
- pck: enables, IEA

Further genes annotated to more specific terms (1):
ppc

GO term: phosphoenolpyruvate carboxykinase activity
Catalysis of the reaction: phosphate + oxaloacetate = phosphoenolpyruvate + CO2 + other reaction products.
Identifier: GO:0004611
Parent terms: is a carboxy-lyase activity
Child terms with annotated genes: phosphoenolpyruvate carboxykinase (ATP) activity (1); phosphoenolpyruvate carboxylase activity (1)
